Compound: PD129747
Species: Homo sapiens
Database: Probes & Drugs

Targets (5):
- CCNA1 (cyclin A1): biochemical pActivity 4.86
- CCNA2 (cyclin A2): biochemical pActivity 4.86
- CCND1 (cyclin D1): cellular pActivity 7.1
- CDK2 (cyclin dependent kinase 2): biochemical pActivity 4.86
- CDK4 (cyclin dependent kinase 4): cellular pActivity 6.29
